Organism: Drosophila melanogaster
Source: Alliance of Genome Resources disease annotations
Evidence codes: IEA electronic annotation

Associated genes (1):
- Syb (Synaptobrevin): implicated via orthology, IEA based on VAMP1 (Hsa)

Disease: spastic ataxia 1
A spastic ataxia characterized by early-onset cerebellar ataxia, spasticity, pyramidal syndrome and peripheral neuropathy, has material basis in autosomal dominant inheritance of heterozygous mutation in the VAMP1 gene on chromosome 12p13.
Identifier: DOID:0050772
Synonyms: spastic ataxia 1, autosomal dominant; SPAX1
Parent terms: is a autosomal dominant disease; is a spastic ataxia; is a hereditary spastic paraplegia
